Transcription factor: RFX4 (regulatory factor X4)
Species: Homo sapiens
Database: ChEA3 tissue library, prostate
Content: genes co-expressed with the factor in samples of this tissue

Co-expressed genes (300):
NPHS1, CTD-3105H18.14, CTD-2651B20.5, MS4A10, RP11-566K19.12, MRPL49P1, SLC5A5, ZNF969P, CTD-2560C21.1, AC105339.1, RLBP1, PSMA2P1, ABCD2, CD33, KLRC4, RP11-278C7.2, KRT8P35, OR5H8, RP11-382N13.6, HNRNPMP1, RP11-368M16.3, RAF1P1, DNAAF11P1, MARCKSL1P2, PPP1R2P6,
RP11-76E17.1, LINC03042, RP11-17G11.1, CTD-2028E8.1, RP11-321E8.8, RPL31P12, AC013262.1, SEPTIN10P1, GDF5-AS1, RP11-115A15.4, VDAC1P12, PRSS56, MTND2P5, RPS26P35, IGKV1D-33, RP11-517A5.6, AC141272.1, VN1R84P, AC011530.4, RP11-331F4.4, CTA-440B3.1, CTC-575C13.4, RPL30P13, RPL23AP33, CTC-559E9.13,
RP11-325L12.5, RP11-177A2.5, ACSM4, OLAH, RP11-106J23.1, RP4-576H24.4, RP11-119H12.1, IGHV3OR16-9, RPL38P1, CTD-2566J3.2, RP11-632K21.3, RP11-420K14.6, RP5-1049G16.4, ATP5PBP1, MTATP6P15, RP11-73M18.11, ZDHHC4P1, VN1R21P, ACTG1P12, AC093899.3, RPL9P30, RP11-109G23.1, MTCO1P7, RP1-168P16.3, RP11-139E19.2,
RP11-667M19.1, IGHD3-16, RPL31P58, OR4F28P, SUMO2P10, RP11-841C19.1, FCF1P8, PABPC1P4, IGHV1-17, CTD-2102P23.1, OR2AJ1, RP11-113A11.1, RP11-106D4.3, WBP1LP8, SULT2A1, ATP5MGL, BTF3L4P4, IL22, BRI3BPP1, CTD-3233P19.7, CNDP1, RP11-673D15.9, RPL21P8, RP11-468N14.3, RP11-489C13.1,
RPL12P45, CALN1, MRPS10P2, RPS7P7, CTD-2224J9.4, RP11-331H13.1, RP11-313I2.6, LRRC36, RP11-87O11.1, WI2-89927D4.1, RP11-305O4.2, NEURL2, HTR5BP, UBE2V2P2, RPL35AP31, RPA2P3, CYP2B6, RP11-451F14.1, CTD-2562G15.2, RP11-187E13.3, AC093698.4, HMGN1P2, RP4-620E11.4, RP11-162A12.3, ZNF157,
CFHR3, RPL7L1P11, GLIPR1L1, ATP1B1P1, RP11-116K4.1, IMPDH1P10, RP11-474L23.3, RP3-521E19.3, RP1-7G5.5, KLRC3, RP11-613H2.1, IGKJ5, RP11-8L18.3, RTBDN, AC010468.3, HMGN1P19, BNIP3P26, RPL7L1P1, TET1P1, IGHV1-68, KRTAP12-2, RP11-10I6.2, RP11-552O4.2, RP11-423E7.1, IGLV3-4,
OR4F16, OR4F29, RP11-445J14.1, NMUR1, SMARCE1P4, RP11-665E10.3, CTD-2533G20.1, UBE2V2P1, RP11-712L6.8, SHMT1P1, RPS2P41, CCDC27, RP11-539G18.1, RP11-525G12.1, RP11-480G3.1, RP11-666A8.11, NPFFR1, AL662852.1, AL929561.1, BX248413.1, CR388407.1, CR547123.1, CR933783.1, RP11-54J7.2, RP11-56H7.2,
ATOH7, SERTAD4BP, IGLV1-50, RP11-511H9.3, RP11-1396O13.15, RP11-326L17.1, AC133141.1, CTD-2540L5.9, SIGLEC11, ZNF29P, CTD-2537L20.1, RP11-263K4.1, IFIT1B, RP11-861L17.2, CTD-2017C7.3, RP11-241K18.2, SIGLEC15, IGLV2-5, SNRPGP14, CPHL1P, TIMM9P2, TIMM9P1, FAM227B, RP11-712B9.6, RP11-134E15.2,
RP11-801G16.2, OR5K4, RP5-1053E7.2, ITM2BP1, RPS16P8, RP11-94P14.1, RP11-108M11.3, RP11-861E21.3, RP11-429P7.1, RP11-443F16.1, POLR3DP1, RPS27P22, ANGPTL6, AC005086.2, RP11-46I8.1, HSPA8P3, RP11-115M14.1, LASP1NB, SNRPGP18, RP11-777F6.3, CH507-152C13.4, RP11-271C24.3, IGHJ3P, IGLJCOR18, RP11-390M11.1,
RP11-56B16.1, RP3-509I19.1, CTC-527H23.1, SWSAP1, LLNLR-304A6.2, S100A11P1, ANKRD62, MAB21L1, SMIM17, RP11-1006G14.3, RP11-384L8.2, TAF9BP1, CENPCP1, EGLN3P1, TRAJ29, AC005534.6, CTC-344H19.6, RP11-56L13.4, RPS6P16, EDDM3CP, RP11-556O9.4, OCLM, HRK, COX4I1P1, CYP3A43,
CTD-2014B16.1, RP11-350D17.3, GAPDHP2, CFL1P7, RP11-155N3.4, DUTP7, RFPL3S, CTD-2666L21.3, RINL, CTD-2313N18.8, TLR10, AC144530.1, POLR2KP1, MTND3P10, HMGB1P14, TAS2R50, NDUFB1P2, CILP, IGLJ2, UBE2V1P2, KRTAP12-1, RPL36AP48, RP11-211A18.2, RP11-757C15.4, IGHJ6,
CENPUP2, GALNT8, PRSS27, RP11-123C21.3, UBE2V1P1, EIF4EBP2P2, AQP6, SHF, PIEZO1P2, RP11-269G24.8, RP11-123C21.2, CYP1A2, DNAJC28, METTL21AP1, TUBAP4, VENTXP4, RP11-1016B18.1, SHLD2P2, RP11-395A23.1, FTH1P11, RP11-15E18.5, MTCO1P25, RP11-266E8.2, CTD-2561J22.2, GAPDHP19
